negative regulation of Wnt protein secretion (GO:0061358)
Mus musculus, miEAA, GO Annotations indirect mature

microRNAs (5):
mmu-miR-339-3p, mmu-miR-466d-5p, mmu-miR-466i-5p, mmu-miR-466k, mmu-miR-466l-5p
